Phenotype: long ulna
Species: Mus musculus
Database: Mouse Genome Informatics, Mammalian Phenotype annotations of single-gene genotypes
Description: increased length of the medial and larger of the two bones of the forearm
Identifier: MP:0004370
Synonyms: increased ulna length
Parent terms: is a increased length of long bones; is a increased ulna size

Genes whose perturbation gives this phenotype (1):
- Fgfr3 (fibroblast growth factor receptor 3): Fgfr3<tm1Dor>/Fgfr3<tm1Dor> PMID:14751559; Fgfr3<tm2Schl>/Fgfr3<tm2Schl> PMID:17360456
